# negative regulation of viral entry into host cell

Organism: Homo sapiens
Source: Harmonizome dataset GO Biological Process Annotations
Set type: biological process
Association: gene-biological process associations from curated gene annotations
Measurement: association by literature curation

Any process that stops, prevents, or reduces the frequency, rate or extent of the entry of viral entry into a host cell. (Gene Ontology, GO_0046597)

Genes (19):
APCS, FCN1, FCN3, GSN, IFITM1, IFITM2, IFITM3, IFNA2, MID2, PTX3, SNX3, TRIM10, TRIM11, TRIM25, TRIM26, TRIM31, TRIM5, TRIM56, TRIM8

Link: http://amigo.geneontology.org/amigo/term/GO:0046597
